Structure: e2V
Species: Caenorhabditis elegans
Database: WormBase anatomy annotations
Description: Pharyngeal epithelial cells
Identifier: WBbt:0004550
Parent terms: is a e2

Genes expressed here (3):
- ceh-2 (Homeobox protein ceh-2): WBPaper00005973
- ref-1 (Regulator of fusion ref-1): WBPaper00031696
- dgn-1 (Dystroglycan 1): WBPaper00027321
